Organism: Homo sapiens
Source: MSigDB 2026.2.Hs, GO biological process

Members (41):
- ADAM8 (ADAM metallopeptidase domain 8)
- BST1 (bone marrow stromal cell antigen 1)
- C1QBP (complement C1q binding protein)
- C3AR1 (complement C3a receptor 1)
- C5AR1 (complement C5a receptor 1)
- C5AR2 (complement C5a receptor 2)
- CAMK1D (calcium/calmodulin dependent protein kinase ID)
- CCL19 (C-C motif chemokine ligand 19)
- CCL21 (C-C motif chemokine ligand 21)
- CCR7 (C-C motif chemokine receptor 7)
- CD74 (CD74 molecule)
- CD99 (CD99 molecule (Xg blood group))
- CXCL8 (C-X-C motif chemokine ligand 8)
- DAPK2 (death associated protein kinase 2)
- DNM1L (dynamin 1L)
- DPP4 (dipeptidyl peptidase 4)
- EDN1 (endothelin 1)
- FUT4 (fucosyltransferase 4)
- FUT7 (fucosyltransferase 7)
- IL23A (interleukin 23 subunit alpha)
- JAM3 (junctional adhesion molecule 3)
- MCU (mitochondrial calcium uniporter)
- MDK (midkine)
- MIR223 (microRNA 223)
- MOSPD2 (motile sperm domain containing 2)
- MPP1 (MAGUK p55 scaffold protein 1)
- MRGPRX2 (MAS related GPR family member X2)
- MYO1F (myosin IF)
- NCKAP1L (NCK associated protein 1 like)
- PERP (p53 apoptosis effector related to PMP22)
- RAC1 (Rac family small GTPase 1)
- RAC2 (Rac family small GTPase 2)
- RIPOR2 (RHO family interacting cell polarization regulator 2)
- RTN4 (reticulon 4)
- SLAMF8 (SLAM family member 8)
- SLIT2 (slit guidance ligand 2)
- THBS4 (thrombospondin 4)
- TIRAP (TIR domain containing adaptor protein)
- TNFAIP6 (TNF alpha induced protein 6)
- XCL1 (X-C motif chemokine ligand 1)
- XG (Xg glycoprotein (Xg blood group))

Gene list: GOBP_REGULATION_OF_NEUTROPHIL_MIGRATION
regulation of neutrophil migration
Exact source: GO:1902622
